Organism: Caenorhabditis elegans
Source: Gene Ontology annotations
Aspect: biological process
Evidence codes: IBA biological aspect of ancestor

Genes annotated directly (1):
- trak-1 (HAP1 N-terminal domain-containing protein): involved in, IBA

Further genes annotated to more specific terms (2):
clu-1, drp-1

GO term: mitochondrion distribution
Any process that establishes the spatial arrangement of mitochondria between and within cells.
Identifier: GO:0048311
Synonyms: distribution of mitochondria; mitochondrial distribution
Parent terms: is a mitochondrion localization
Child terms with annotated genes: intracellular distribution of mitochondria (2)
